Gene list: MP_SECONDARY_SEX_REVERSAL
Species: Mus musculus
Database: MSigDB 2026.2.Mm, Mammalian Phenotype Ontology
Description: secondary sexual phenotype is not consistent with the chromosomal sex, i.e., internal and/or external genitalia are inconsistent with chromosomal sex
Exact source: MP:0001939

Members (11):
- Amh (anti-Mullerian hormone)
- Amhr2 (anti-Mullerian hormone type 2 receptor)
- Ar (androgen receptor)
- Cbx2 (chromobox 2)
- Cyp11a1 (cytochrome P450, family 11, subfamily a, polypeptide 1)
- Gadd45g (growth arrest and DNA-damage-inducible 45 gamma)
- Lhx9 (LIM homeobox protein 9)
- Nr5a1 (nuclear receptor subfamily 5, group A, member 1)
- Sry (sex determining region of Chr Y)
- Tcf21 (transcription factor 21)
- Wnt4 (WNT family member 4)
